Gene list: IL25
Species: Homo sapiens
Database: Harmonizome dataset Pathway Commons Protein-Protein Interactions
Description: interleukin 25. The protein encoded by this gene is a cytokine that shares sequence similarity with interleukin 17. This cytokine can induce NF-kappaB activation, and stimulate the production of interleukin 8. Both this cytokine and interleukin 17B are ligands for the cytokine receptor IL17BR. Studies of a similar gene in mice suggest that this cytokine may be a pro-inflammatory cytokine favoring the Th2-type immune response. Alternative splicing results in multiple transcript variants. [provided by RefSeq, Mar 2010] (NCBI Entrez Gene Database, 64806)
Link: http://www.ncbi.nlm.nih.gov/gene/64806
Set type: interacting protein
Association: protein-protein associations from low-throughput or high-throughput protein-protein interaction data
Measurement: association by data aggregation

Genes (43):
ABCC5, ACTB, ARG1, ATAD3C, DAP3, ESR1, ESR2, EXOSC4, HSPA8, IL17RB, LYZ, MED17, MED30, MED4, MGMT, MRPS15, MRPS17, MRPS2, MRPS22, MRPS27, MRPS31, MRPS35, MRPS6, MYLK2, NCOA3,
NCOR1, NRIP1, PABPC5, PLA2G7, PTCD3, RPL36AL, RPLP0, RPLP0P6, RPS11, RPS18, RPS20, RPS4X, SF1, STAU1, TRIM24, UTP14A, ZC3HAV1, ZNHIT3
